Organism: Homo sapiens
Source: MSigDB 2026.2.Hs, Human Phenotype Ontology

Members (8):
ATP1B1, ADD1, CYP3A5, PTGIS, RGS5, GNB3, ECE1, AGTR1

Gene set: HP_ELEVATED_MEAN_ARTERIAL_PRESSURE
Elevated mean arterial pressure. An abnormal increase in the average blood pressure in an individual during a single cardiac cycle. [PMID:18451345]
Exact source: HP:0004972
